Compound: ETHOXYCOUMARIN
Species: Homo sapiens
Database: Probes & Drugs

Targets (12):
- CA1 (carbonic anhydrase 1): biochemical pActivity 4.5
- CA12 (carbonic anhydrase 12): biochemical pActivity 5.09
- CA13 (carbonic anhydrase 13): biochemical pActivity 5.31
- CA14 (carbonic anhydrase 14): biochemical pActivity 5.05
- CA15: biochemical pActivity 6.0
- CA4 (carbonic anhydrase 4): biochemical pActivity 4.45
- CA5A (carbonic anhydrase 5A): biochemical pActivity 4.53
- CA5B (carbonic anhydrase 5B): biochemical pActivity 5.05
- CA6 (carbonic anhydrase 6): biochemical pActivity 4.08
- CA7 (carbonic anhydrase 7): biochemical pActivity 5.11
- CA9 (carbonic anhydrase 9): biochemical pActivity 5.02
- CYP1A2 (cytochrome P450 family 1 subfamily A member 2): biochemical pActivity 5.11
